adenosylmethionine decarboxylase activity
Caenorhabditis elegans, Gene Ontology annotations

Catalysis of the reaction: S-adenosyl-L-methionine + H+ = S-adenosylmethioninamine + CO2.

Identifier: GO:0004014
Synonyms: adenosyl methionine decarboxylase activity
Parent terms: is a carboxy-lyase activity
Aspect: molecular function
Evidence codes: EXP inferred from experiment; IBA biological aspect of ancestor; IDA direct assay; IEA electronic annotation

Genes annotated directly (1):
- smd-1 (S-adenosylmethionine decarboxylase beta chain): enables, IDA PMID:12674502; EXP PMID:9841864; IEA; IBA
